Set: alemtuzumab
Species: Homo sapiens
Database: Harmonizome dataset GeneRIF Biological Term Annotations
Set type: biological term
Association: gene-biological term associations from literature-supported statements describing functions of genes
Measurement: association by literature curation

Genes (8):
- CXCL9 (C-X-C motif chemokine ligand 9)
- FOXP3 (forkhead box P3)
- CD4 (CD4 molecule)
- CXCL10 (C-X-C motif chemokine ligand 10)
- CD52 (CD52 molecule)
- IFNB1 (interferon beta 1)
- TP53 (tumor protein p53)
- IL2RA (interleukin 2 receptor subunit alpha)
